Amyloidosis cutis dyschromia ORPHA:319635
Homo sapiens, Enrichr library Orphanet Augmented 2021

Set type: genes associated with a disease
Resource: http://www.orphadata.org/

Genes (101):
TREM2, SGK1, HTRA1, MRC1, C1QA, SCARB2, RARRES1, IL36R, COL15A1, FN1, HSD11B1, HRH1, ITGBL1, C1QC, SELENOP, BHLHE41, C3, TNC, CD63, MGLL, SLCO2B1, CPM, GSN, C1QTNF1, PRRX1,
FAM114A1, FPR3, FABP4, COPZ2, EPAS1, OLFML2B, SOD3, COL3A1, CCN4, CTSB, MRGPRF, CCL8, RAB7B, PMP22, APOD, CH25H, PXDC1, SYNC, CSPG4, DDR2, CTSL, RIN2, BGN, GM2A, MMP14,
A2M, DAB2, PDCD1LG2, EPS8, POSTN, CCL18, LGALS3, APOE, ECM1, TIMP3, CTSK, FAM180A, C1QB, MGP, ISLR, MMP19, MMP12, GPNMB, LGMN, MXRA5, MITF, PLPP3, CD59, CYGB, ENG,
MMP2, IGFBP7, C1R, DCN, REM1, LUM, CCL2, FMOD, CRYAB, STARD13, CYBRD1, SVEP1, RGL1, IL1R1, C1S, COL16A1, FAP, SRPX2, HSPB7, EMP1, CCL13, CFB, THBS2, NUPR1, DPT,
ECM2
